Set: rhombomere boundary formation
Species: Danio rerio
Database: FishEnrichr library Phenotype GeneRIF Predicted zscore
Set type: genes predicted for the term from their co-expression with genes already linked to it

Genes (100):
- actl6a (actin like 6A)
- ajuba (ajuba LIM protein)
- akap12b (A-kinase anchoring protein 12b)
- alcamb (activated leukocyte cell adhesion molecule b)
- amotl2a (angiomotin like 2a)
- apela (apelin receptor early endogenous ligand)
- arf1 (ARF GTPase 1)
- bms1 (BMS1 ribosome biogenesis factor)
- boc (BOC cell adhesion associated, oncogene regulated)
- ccnd1 (cyclin D1)
- cdh2 (cadherin 2, type 1, N-cadherin (neuronal))
- cdkn1ca (cyclin dependent kinase inhibitor 1Ca)
- cdx4 (caudal type homeobox 4)
- cemip2 (cell migration inducing hyaluronidase 2)
- cers2b (ceramide synthase 2b)
- crabp2b (cellular retinoic acid binding protein 2, b)
- cxcl12b (C-X-C motif chemokine ligand 12b)
- cyp26a1 (cytochrome P450 family 26 subfamily A member 1)
- cyp2aa9 (cytochrome P450, family 2, subfamily AA, polypeptide 9)
- dla (deltaA)
- dld (deltaD)
- dlx3b (distal-less homeobox 3b)
- dvl2 (dishevelled segment polarity protein 2)
- e2f7 (E2F transcription factor 7)
- efnb2b (ephrin B2b)
- elavl1a (ELAV like RNA binding protein 1a)
- ephb4b (eph receptor B4b)
- etv4 (ETS variant transcription factor 4)
- ewsr1a (EWS RNA binding protein 1a)
- fbl (fibrillarin rRNA 2'-O-methyltransferase)
- fezf2 (FEZ family zinc finger 2)
- fgf3 (fibroblast growth factor 3)
- fgf8a (fibroblast growth factor 8a)
- fgfr1a (fibroblast growth factor receptor 1a)
- foxc1a (forkhead box C1a)
- foxi1 (forkhead box i1)
- frem1b (Fras1 related extracellular matrix 1b)
- fzd7a (frizzled class receptor 7a)
- fzd7b (frizzled class receptor 7b)
- gar1 (GAR1 ribonucleoprotein)
- gli1 (GLI family zinc finger 1)
- gli2a (GLI family zinc finger 2a)
- gli2b (GLI family zinc finger 2b)
- gpc4 (glypican 4)
- greb1 (growth regulating estrogen receptor binding 1)
- gsc (goosecoid)
- her1 (hairy-related 1)
- her8a (hairy-related 8a)
- hes3 (hes family bHLH transcription factor 3)
- hes6 (hes family bHLH transcription factor 6)
- hoxb1a (homeobox B1a)
- hoxd4a (homeobox D4a)
- hspb1 (heat shock protein family B (small) member 1)
- id1 (inhibitor of DNA binding 1, HLH protein)
- igf2bp1 (insulin like growth factor 2 mRNA binding protein 1)
- lama1 (laminin subunit alpha 1)
- lamb1a (laminin subunit beta 1a)
- lfng (LFNG O-fucosylpeptide 3-beta-N-acetylglucosaminyltransferase)
- lft1 (lefty1)
- lig3 (DNA ligase 3)
- mdka (midkine a)
- meis3 (myeloid ecotropic viral integration site 3)
- meox1 (mesenchyme homeobox 1)
- myf5 (myogenic factor 5)
- neurog1 (neurogenin 1)
- nkx2.7 (NK2 transcription factor related 7)
- nkx6-2 (NK6 homeobox 2)
- nog1 (noggin 1)
- nr2e1 (nuclear receptor subfamily 2, group E, member 1)
- nrarpa (NOTCH regulated ankyrin repeat protein a)
- nucleolin (nucleolin multifunctional protein)
- olig4 (oligodendrocyte transcription factor 4)
- pcdh18b (protocadherin 18b)
- pes1 (pescadillo ribosomal biogenesis factor 1)
- ptch2 (patched 2)
- qkia (QKI, KH domain containing, RNA binding a)
- rad21a (RAD21 cohesin complex component a)
- rarab (retinoic acid receptor, alpha b)
- rax (retina and anterior neural fold homeobox)
- rbmx (RNA binding motif protein X-linked)
- ror2 (receptor tyrosine kinase-like orphan receptor 2)
- ryk (receptor like tyrosine kinase)
- sae1 (SUMO1 activating enzyme subunit 1)
- sec31a (SEC31 homolog A, COPII coat complex component)
- selenoh (selenoprotein H)
- serpinh1b (serpin peptidase inhibitor, clade H (heat shock protein 47), member 1b)
- six3b (SIX homeobox 3b)
- smarca4a (SWI/SNF related BAF chromatin remodeling complex subunit ATPase 4a)
- smo (smoothened, frizzled class receptor)
- snai1a (snail family zinc finger 1a)
- sox11a (SRY-box transcription factor 11a)
- sox2 (SRY-box transcription factor 2)
- ssrp1a (structure specific recognition protein 1a)
- tfap2a (transcription factor AP-2 alpha)
- vangl2 (VANGL planar cell polarity protein 2)
- wls (Wnt ligand secretion mediator)
- wnt5b (wingless-type MMTV integration site family, member 5b)
- yap1 (Yes1 associated transcriptional regulator)
- ybx1 (Y box binding protein 1)
- znf503 (zinc finger protein 503)
